# GOBP_POSITIVE_REGULATION_OF_ACTIN_FILAMENT_DEPOLYMERIZATION

Organism: Homo sapiens
Source: MSigDB 2026.2.Hs, GO biological process

positive regulation of actin filament depolymerization

Members (12):
ACTN2, CARMIL1, CARMIL2, CFL1, CFL2, CRACD, F2RL1, PDXP, PLEK, SEMA5A, VIL1, WASHC2C

Exact source: GO:0030836
